Organism: Saccharomyces cerevisiae S288C
Source: Gene Ontology annotations
Aspect: biological process
Evidence codes: IBA biological aspect of ancestor; IMP mutant phenotype

Genes annotated directly (3):
- FET5 (ferroxidase FET5): involved in, IBA
- GMC1 (putative oxidoreductase): involved in, IBA
- FET3 (ferroxidase FET3): involved in, IMP PMID:16700543; IBA

GO term: reductive iron assimilation
A process in which iron is solubilized by reduction from Fe3+ to Fe2+ via a cell surface reductase and subsequent transport of the iron across the membrane by iron uptake proteins.
Identifier: GO:0033215
Synonyms: iron assimilation by reduction and transport
Parent terms: is a iron ion import across plasma membrane
